Gene set: protein acylation
Species: Homo sapiens
Database: Harmonizome dataset GO Biological Process Annotations 2015
Description: The addition of an acyl group, any group or radical of the form RCO- where R is an organic group, to a protein amino acid. (Gene Ontology, GO_0043543)
Link: http://amigo.geneontology.org/amigo/term/GO:0043543
Set type: biological process

Genes (151):
BRD4, NAA11, KAT5, EP400, MSL3, ZDHHC6, JADE3, DMAP1, ATAT1, DSCC1, MORF4L1, NUPR1, CREBBP, POLE3, DBI, SPI1, NMT1, CD4, ZDHHC8, ZDHHC5, PER1, ZDHHC22, TAF5, BLOC1S1, MBIP,
ZDHHC23, ESCO2, LDB1, IRF4, ACTL6A, MSL1, MAP3K7, KAT6A, TAF1L, PCK1, TAF5L, YEATS2, ZDHHC15, OGT, PHF20, ZDHHC7, TAF6L, NCOA3, POR, JADE1, ZDHHC20, EPC1, MAP6D1, WDR5, PCGF2,
BRD8, ZDHHC1, GTF3C4, CLIP3, WNT4, BAG6, USP22, NAT16, KAT8, ESCO1, MEAF6, ING4, SUPT7L, KAT14, ASL, ELP4, NAA15, BRPF1, KMT2A, CHD5, NAA10, NAA50, TAF10, MDH2, PPM1A,
TAF9, TAF1, HCFC1, SMARCA4, TRIM16, ZDHHC17, MED24, NCOA1, TADA3, HHAT, NAA30, MECP2, NAA16, SAP130, YEATS4, ZDHHC2, SUPT3H, CDYL, SIRT1, KAT6B, SRCAP, EHHADH, DR1, KANSL2, JADE2,
KAT7, CRTC2, RUVBL1, OGA, NMT2, TADA2A, TCF3, TRRAP, CLOCK, AANAT, NAA20, MBOAT4, POLE4, LEF1, KANSL3, ZDHHC9, FOXO1, TADA1, BRCA2, HAT1, ELP3, NAA60, KAT2B, RUVBL2, MCRS1,
CPA4, BRD1, NAT8, KAT2A, ZDHHC3, APBB1, EP300, NCOA2, ZDHHC16, ZDHHC18, OAS2, ZDHHC21, ZDHHC12, ZDHHC14, SGF29, MSL2, MYOD1, GOLGA7, BRPF3, KANSL1, ATF2, ING5, MBD3, ING3, PPM1B,
NAT8B
